Organism: Homo sapiens
Source: Enrichr library Virus-Host PPI P-HIPSTer 2020
Set type: human proteins that interact, or are predicted to interact, with a virus or viral protein
Resource: http://phipster.org/

Genes (30):
- APP (amyloid beta precursor protein)
- ATM (ATM serine/threonine kinase)
- BAG3 (BAG cochaperone 3)
- BRCA1 (BRCA1 DNA repair associated)
- CUL3 (cullin 3)
- DNM1 (dynamin 1)
- ELAVL1 (ELAV like RNA binding protein 1)
- EP300 (EP300 lysine acetyltransferase)
- ESR1 (estrogen receptor 1)
- FN1 (fibronectin 1)
- GRB2 (growth factor receptor bound protein 2)
- HSPA4 (heat shock protein family A (Hsp70) member 4)
- HSPA5 (heat shock protein family A (Hsp70) member 5)
- NPM1 (nucleophosmin 1)
- PRPF40A (pre-mRNA processing factor 40A)
- RAD23B (RAD23 nucleotide excision repair protein B)
- RB1 (RB transcriptional corepressor 1)
- SQSTM1 (sequestosome 1)
- SRC (SRC proto-oncogene, non-receptor tyrosine kinase)
- STAT1 (signal transducer and activator of transcription 1)
- SUMO1 (small ubiquitin like modifier 1)
- TAP2 (transporter 2, ATP binding cassette subfamily B member)
- TERF2 (telomeric repeat binding factor 2)
- TK1 (thymidine kinase 1)
- TP53 (tumor protein p53)
- TRIM28 (tripartite motif containing 28)
- UBC (ubiquitin C)
- VARS1 (valyl-tRNA synthetase 1)
- VCAM1 (vascular cell adhesion molecule 1)
- VCP (valosin containing protein)

Gene set: Human papillomavirus 135 replication protein (gene: E1)
